Organism: Homo sapiens
Source: Harmonizome dataset HMDB Metabolites of Enzymes
Set type: metabolite
Association: protein-metabolite associations by manual literature curation
Measurement: association by literature curation

Genes (80):
PIK3CD, PLCH2, INPP5D, PIGH, ATP8B4, ACAP1, PLA1A, ATP8B2, PITPNM2, PIGN, PLCD4, PLCG1, ATP8B3, ATP10A, PIGO, ATP10B, PLEKHA8, ASAP1, PIGY, PIP4P2, PLCG2, PLCXD2, PTDSS2, ATP9A, PLCB1,
PIGS, PLCD1, PREX1, PLCZ1, PLTP, PLSCR5, PIGT, PLCB2, PLCD3, PIGQ, PIK3CA, PLCB3, TPTE2, PIGA, PIK3CB, PLCH1, PIGL, PLSCR1, ATP11A, PTEN, PIGX, PIGU, PLSCR4, PIGB, PITPNM3,
ATP11B, ATP8A1, PIGC, PTDSS1, ATP11C, PLCXD1, PIGZ, ATP8B1, PIP4P1, PIK3CG, PIGW, PIGF, INPPL1, PIGM, PLCXD3, PITPNC1, PLSCR2, PITPNB, ATP8A2, PISD, PITPNA, PITPNM1, PIGV, CAVIN2, PIK3C3,
PLSCR3, PLCB4, PIGG, ATP10D, PLCE1

Gene list: PIP(16:0/22:4(10Z,13Z,16Z,19Z))
Link: http://www.hmdb.ca/metabolites/HMDB09922
